microRNA set: epicardium-derived cardiac fibroblast cell development (GO:0060939)
Species: Mus musculus
Database: miEAA, GO Annotations indirect mature

microRNAs (10):
mmu-let-7b-5p, mmu-miR-1199-5p, mmu-miR-181a-5p, mmu-miR-21a-5p, mmu-miR-3069-3p, mmu-miR-3095-3p, mmu-miR-340-5p, mmu-miR-370-3p, mmu-miR-378a-3p, mmu-miR-9-5p
